PMC6031111-40478 2018 555 MOESM5 ESM.xlsx-C9ALSCortex UP-GeneID
Homo sapiens, Enrichr library Rummagene signatures

Study: PMC6031111
Set type: gene sets mined from supplementary tables of open-access papers
Resource: https://rummagene.com/

Labelled up (42):
- FOXJ1 (forkhead box J1)
- CHORDC1 (cysteine and histidine rich domain containing 1)
- HSPA1A (heat shock protein family A (Hsp70) member 1A)
- PODNL1 (podocan like 1)
- HLA-DOB (major histocompatibility complex, class II, DO beta)
- XBP1 (X-box binding protein 1)
- FAM167B (family with sequence similarity 167 member B)
- DEDD2 (death effector domain containing 2)
- JMJD6 (jumonji domain containing 6, arginine demethylase and lysine hydroxylase)
- STIP1 (stress induced phosphoprotein 1)
- CHI3L1 (chitinase 3 like 1)
- ADAMTS9 (ADAM metallopeptidase with thrombospondin type 1 motif 9)
- TAP1 (transporter 1, ATP binding cassette subfamily B member)
- MEST (mesoderm specific transcript)
- COL4A2 (collagen type IV alpha 2 chain)
- SERPINH1 (serpin family H member 1)
- IL18BP (interleukin 18 binding protein)
- SFN (stratifin)
- PDIA4 (protein disulfide isomerase family A member 4)
- HSPA1B (heat shock protein family A (Hsp70) member 1B)
- NPC1L1 (NPC1 like intracellular cholesterol transporter 1)
- PRPF39 (pre-mRNA processing factor 39)
- P4HA2 (prolyl 4-hydroxylase subunit alpha 2)
- ZDHHC18 (zDHHC palmitoyltransferase 18)
- TMEM79 (transmembrane protein 79)
- AQP1 (aquaporin 1 (Colton blood group))
- BAG3 (BAG cochaperone 3)
- COL4A1 (collagen type IV alpha 1 chain)
- DES (desmin)
- DDIT3 (DNA damage inducible transcript 3)
- DNAJB4 (DnaJ heat shock protein family (Hsp40) member B4)
- KCNE4 (potassium voltage-gated channel subfamily E regulatory subunit 4)
- DNAJB1 (DnaJ heat shock protein family (Hsp40) member B1)
- FKBP4 (FKBP prolyl isomerase 4)
- HSPB1 (heat shock protein family B (small) member 1)
- MANF (mesencephalic astrocyte derived neurotrophic factor)
- SESN2 (sestrin 2)
- JAG1 (jagged canonical Notch ligand 1)
- C1QTNF6 (C1q and TNF related 6)
- MKNK2 (MAPK interacting serine/threonine kinase 2)
- SHC1 (SHC adaptor protein 1)
- CD44 (CD44 molecule (IN blood group))
